# Naloxone hydrochloride

Organism: Homo sapiens
Source: DSigDB
Evidence: ChEMBL activity

Targets (2):
- EHMT2 (euchromatic histone lysine methyltransferase 2): Potency 39810.7 nM
- OPRK1 (opioid receptor kappa 1): IC50 616.0 nM; IC50 182.0 nM
